PMC3047474__F2
Homo sapiens, Harmonizome dataset PFOCR Pathway Figure Associations 2024

Innate IgA-inducing signaling pathways (Pathway Figure Optical Character Recognition, )

Study: PMC3047474
Link: https://pfocr.wikipathways.org/figures/PMC3047474__F2.html
Set type: pathway
Association: protein-pathway associations extracted from figures in published literature
Measurement: association by literature curation

Genes (7):
- IRAK4 (interleukin 1 receptor associated kinase 4)
- AICDA (activation induced cytidine deaminase)
- IRAK1 (interleukin 1 receptor associated kinase 1)
- TRAF2 (TNF receptor associated factor 2)
- TRAF6 (TNF receptor associated factor 6)
- RUNX3 (RUNX family transcription factor 3)
- MYD88 (MYD88 innate immune signal transduction adaptor)
